Disease: POLYCYSTIC KIDNEY DISEASE 1
Species: Homo sapiens
Database: DisGeNET, all sources
UMLS: C3149841
Class: Disease or Syndrome

Score 0.3 or more (2):
PKD1 PKD2

Score 0.1 to 0.3 (1):
- KIF3A (kinesin family member 3A)

Score below 0.1, mostly text-mined (36):
- HBA1 (hemoglobin subunit alpha 1)
- HBA2 (hemoglobin subunit alpha 2)
- PRKD1 (protein kinase D1)
- CD36 (CD36 molecule (CD36 blood group))
- TSC2 (TSC complex subunit 2)
- ALB (albumin)
- APRT (adenine phosphoribosyltransferase)
- CCNF (cyclin F)
- ACE (angiotensin I converting enzyme)
- DOCK3 (dedicator of cytokinesis 3)
- EFNB2 (ephrin B2)
- EGR1 (early growth response 1)
- GFER (growth factor, augmenter of liver regeneration)
- IL6 (interleukin 6)
- KDR (kinase insert domain receptor)
- MFAP1 (microfibril associated protein 1)
- NOS3 (nitric oxide synthase 3)
- PEBP1 (phosphatidylethanolamine binding protein 1)
- PCNA (proliferating cell nuclear antigen)
- MED1 (mediator complex subunit 1)
- PPBP (pro-platelet basic protein)
- HNF1B (HNF1 homeobox B)
- TNF (tumor necrosis factor)
- TOP2B (DNA topoisomerase II beta)
- UCP3 (uncoupling protein 3)
- VEGFA (vascular endothelial growth factor A)
- PDHX (pyruvate dehydrogenase complex component X)
- CTCF (CCCTC-binding factor)
- TOPBP1 (DNA topoisomerase II binding protein 1)
- FJX1 (four-jointed box kinase 1)
- HDAC7 (histone deacetylase 7)
- SMYD2 (SET and MYND domain containing 2)
- PGP (phosphoglycolate phosphatase)
- MIR192 (microRNA 192)
- NPS (neuropeptide S)
- CASC8 (cancer susceptibility 8)
